Transcription factor: ZNF595 (zinc finger protein 595)
Species: Homo sapiens
Database: ChEA3 tissue library, endocrine glands
Content: genes co-expressed with the factor in samples of this tissue

Co-expressed genes (300):
SEZ6, MTND4LP30, ZNF333, THAP6, GBP1P1, RP11-154D6.2, SOX11, ZNF280B, H2BC26, ZBTB8B, DAAM1, MTND6P3, KBTBD12, MRPS23, SLC30A7, ABHD18, RP11-402K9.1, SFXN5, RP11-628J14.1, ADD2, CCR4, ZC3H8, PPM1N, INPP5F, LRRC36,
DOCK7, SLC13A5, TMEM266, PAQR8, NEUROD1, DGKB, EFR3B, KLLN, DAND5, CRB1, SLC22A11, HINFP, SIX3, SCUBE1, RNFT2, RP11-179A10.2, NMD3, CPB1, AMER2, MPLKIP, C16orf54, LRRN4CL, RDH13, AMN1, PAN3,
PTGR3, RNF152, PDILT, GABRA3, NABP1, GPALPP1, RPS3AP46, ZNF556, ZNF793, PLAG1, ZNF3, MTCO2P12, XPNPEP3, AC009967.3, MEIS1, FPR2, CHST12, CTD-2521M24.4, NIBAN3, LRRC69, ALG9, SHOX, ZNF283, GTPBP8, AC005251.3,
RILPL2, C5orf63, PMP2, LRRK1, AC004953.1, NPM1P40, FAM76A, ZNF716, PCDHB1, CDH17, HOATZ, PGBD5, PRRT2, RAB2B, PPIAP21, DNASE1, SRGAP3, UBE2D4, LCMT2, CFAP74, CDKL5, SLC24A2, INKA2, COG8, EMP2,
PDE6B, NEUROD2, PPP3CA, MTATP6P2, MIX23, MTCO1P40, MEMO1, SKA1, RND1, RP5-1063M23.3, PDCD6IPP2, ZNF554, MRPL42, FABP2, DCUN1D3, SHH, PCDHGA6, NOVA1, KCNJ3, MTHFD2P1, GLB1L3, ATP1A4, TBR1, PTPN2, MED19,
PIP5KL1, CTB-50L17.14, P2RX5-TAX1BP3, GPM6A, B3GNT7, PPIAL4C, GREM1, CDIN1, DCD, RP11-157E21.3, NKX3-1, CTD-2206N4.4, TMC2, GRAMD4P4, AC013442.1, BCRP9, ING1, PCLAF, RP11-505K1.1, TP53AIP1, BRWD1P1, MTND4LP18, RP11-325M4.2, MTCYBP8, SYF2P1,
RP11-10A7.1, RP11-157E21.2, SLC66A2P1, MTCYBP10, RP11-713H12.1, MTCO3P1, RP3-377O6.2, AC009518.3, RP4-724P12.2, OR12D1, GFOD1, RP11-126O22.5, RP11-63N3.2, RIN2, RP11-378N18.1, RP11-782E2.2, RP1-43O17.1, HIGD1AP2, PRAMEF33, RP5-1024G6.9, RP11-568J23.7, RP11-305F5.2, RP11-775E10.1, CTD-2533K21.3, TRMT112P4,
RP11-323C15.1, RP11-715L17.1, AC011225.1, OR2AQ1P, RP1-209B9.2, RP11-753E22.2, RP11-758H6.1, RP5-884M20.4, RPL37P21, RP4-775C13.2, CRYGA, CTC-360J11.5, ZACNP1, AC117490.2, AC009965.1, RP11-408E1.1, OR9P1P, INPP5B, EIF4EBP2P1, MTCO2P23, OR4K16P, AC011998.2, TMEM183AP1, MTND4LP20, SEPTIN14P24,
BNIP3P2, CTD-2345H1.1, CLUHP11, RP1-32I10.11, OR4T1P, MTATP6P7, RP11-496B10.1, GS1-383H3.6, USP17L12, RP11-1081K18.1, RP3-450M14.1, MTND1P24, RP11-107P7.1, AC098817.5, RP11-598F17.2, UBE2V1P4, RP11-149P14.1, MTND1P26, POM121L13P, OR11G1P, FTHL17, OR8J1, RP11-75A5.1, RP11-403N16.5, MTCYBP31,
RP11-179H18.8, WBP1LP10, OR4P4, OR4R2P, OR1A2, ADAM24P, AC005741.2, NR1H5P, OR5W2, RP3-364H10.1, TRIM60P16, HNRNPRP2, KRTAP19-2, OR4R3P, RP11-144A16.5, RP11-163O19.1, RP11-29A2.1, RP13-146A14.1, UBTFL10, RP1-302D9.5, RP11-313C15.2, CRPP1, RP11-323I14__A.1, AC138647.1, RP11-229C3.4,
PCNPP2, DUTP4, RP1-107N3.2, RP11-313I2.13, KRT43P, USP17L21, RP11-1137G4.4, BPIFB1, RP11-626I20.2, RP11-312B18.1, RP11-321E2.11, RP11-510M2.8, ARL2BPP8, CTD-2542C24.9, COX6B1P7, H4C7, RP11-378I6.3, OR5BN2P, ELL2P4, CTB-49A3.1, RP11-756D7.1, RP11-402P6.5, GAPDHP56, OR4D2, RP11-693N9.1,
NDUFA5P10, RPS21P8, SNRPGP11, DEFB107B, AC007274.5, USP17L19, OR4A18P, RP11-472F19.1, RP11-56P9.4, RP13-213K19.1, AC092646.1, UBE2Q2P8, TYRL, OR4A42P, NDUFB4P7, EZH2P1, RP11-272J7.6, KRTAP4-3, CTC-788C1.2, OR10J8P, GS1-410F4.5, AC063976.2, RP11-359P18.1, RP11-757O6.7, EIF4A1P13
